positive regulation of BMP signaling pathway
Caenorhabditis elegans, Gene Ontology annotations

Any process that activates or increases the frequency, rate or extent of BMP signaling pathway activity.

Identifier: GO:0030513
Synonyms: positive regulation of BMP signalling pathway; positive regulation of bone morphogenetic protein signaling pathway; positive regulation of bone morphogenetic protein signalling pathway; up regulation of BMP signaling pathway; up-regulation of BMP signaling pathway; upregulation of BMP signaling pathway
Parent terms: is a regulation of BMP signaling pathway; is a positive regulation of transmembrane receptor protein serine/threonine kinase signaling pathway
Regulates: positively regulates BMP signaling pathway
Aspect: biological process
Evidence codes: IBA biological aspect of ancestor; IGI genetic interaction; IMP mutant phenotype

Genes annotated directly (6):
- daf-4 (Cell surface receptor daf-4;Serine/threonine-protein kinase receptor;receptor protein serine/threonine kinase): involved in, IMP PMID:15254038
- png-1 (Peptide-N(4)-(N-acetyl-beta-glucosaminyl)asparagine amidase): involved in, IBA
- sut-6 (FHA domain-containing protein): involved in, IBA
- tsp-14 (Tetraspanin-14): involved in, IGI with tsp-12 PMID:28068334
- tsp-21 (Tetraspanin-21): involved in, IMP PMID:25978409
- unc-40 (Netrin receptor unc-40): involved in, IGI with sma-9 PMID:24004951
